positive regulation of cellulose catabolic process
Aspergillus nidulans FGSC A4, Gene Ontology annotations

Any process that activates or increases the frequency, rate or extent of cellulose catabolic process.

Identifier: GO:2000999
Synonyms: positive regulation of cellulose breakdown; positive regulation of cellulose catabolism; positive regulation of cellulose degradation
Parent terms: is a positive regulation of catabolic process; is a positive regulation of macromolecule metabolic process; is a positive regulation of carbohydrate metabolic process; is a regulation of cellulose catabolic process
Regulates: positively regulates cellulose catabolic process
Aspect: biological process
Evidence codes: IMP mutant phenotype

Genes annotated directly (2):
- ANIA_03369 (protein clrB): acts upstream of or within, IMP PMID:22532664
- ANIA_05808 (protein clrA): acts upstream of or within, IMP PMID:22532664
